Organism: Macaca mulatta
Source: Gene Ontology annotations
Aspect: biological process
Evidence codes: IEA electronic annotation

Genes annotated directly: involved in, IEA (5):
- FOXE3 (forkhead box E3)
- KRT12 (keratin 12)
- PAX6 (paired box 6)
- PRICKLE1 (prickle planar cell polarity protein 1)
- SOX11 (SRY-box transcription factor 11)

Further genes annotated to more specific terms (1):
- ANGPTL7 (angiopoietin like 7)

GO term: cornea development in camera-type eye
The progression of the cornea over time, from its formation to the mature structure. The cornea is the transparent structure that covers the anterior of the eye.
Identifier: GO:0061303
Parent terms: is a animal gross anatomical part developmental process; part of camera-type eye development
Child terms with annotated genes: avascular cornea development in camera-type eye (1)
